positive regulation of glial cell-derived neurotrophic factor production
Bos taurus, Gene Ontology annotations

Any process that activates or increases the frequency, rate or extent of glial cell-derived neurotrophic factor production.

Identifier: GO:1900168
Synonyms: positive regulation of GDNF production
Parent terms: is a positive regulation of cytokine production; is a regulation of glial cell-derived neurotrophic factor production
Regulates: positively regulates glial cell-derived neurotrophic factor production
Aspect: biological process
Evidence codes: IEA electronic annotation

Genes annotated directly (2):
- SORL1 (sortilin related receptor 1): involved in, IEA
- DRD2 (dopamine receptor D2): involved in, IEA
